# SCX (scleraxis bHLH transcription factor)

Organism: Homo sapiens
Source: DoRothEA, low-confidence levels D and E
Confidence scale: A (highest, curated) to E (lowest, predicted from motifs or co-expression)

Confidence E, positive mode of regulation (298):
ARHGAP33, BRICD5, AJM1, SMG9, GLUL, LIN7B, PIDD1, HSF1, COL9A2, GRIN3B, SLC39A13, TMEM86B, ATXN7L2, HDAC10, HGFAC, RGS11, HAGHL, MMP23B, RHPN1, PLXNA3, INPP5J, LGALS1, RFNG, MELTF, EFEMP2,
IDUA, GNB3, ZNF575, CRIP1, PPFIA4, DAPK3, RNF215, PPP1R16A, PRR36, BGLAP, BOP1, RNF141, STX4, HSF4, ZMYND19, KMT5C, GAS2L1, SMIM29, RHBDL1, SRP72, SLC22A17, BLCAP, DDX3X, FHAD1, STX1A,
HSD11B1L, ARFGAP1, TTLL3, GDI1, CCDC74A, PPP2R5B, HBP1, ANKRD54, ZNF692, HES4, NDUFA13, DYNC2I2, PTOV1, FAM193B, ANKS3, TP53I13, FAM89B, ABCB8, ERAP1, KLC1, MAMDC4, REX1BD, NDUFA11, TBCD, NPIPA3,
GUK1, POMT1, AMH, ABHD17A, AOX1, YJU2B, NAT14, MEF2B, MZT2B, WDR90, ZNF579, KCNS3, CTU1, SSBP4, SIGIRR, ADCK5, ANKRD13B, NRIP1, MZT2A, ATAD3C, CHPF, PLEKHJ1, AGAP3, DVL1, MUS81,
RABAC1, PPP1R37, GLI4, KLC2, TEDC1, QTRT1, CHRNA10, HCFC1R1, RAC3, TBCEL, ADAMTS7, PMEPA1, VAMP7, MZF1, ABCB7, NSMF, SAMD1, ASIC3, MAP3K10, SGSM3, ATAT1, MIB2, NDUFAF8, KLHL35, PTMS,
PLEKHH3, ANKRD13D, BTBD2, HSPE1, CCDC78, DENND6B, YJEFN3, CENPT, LCAT, SFI1, METRN, NME3, CNKSR1, INPP5E, SLC5A2, DOK7, RABEP2, FBRSL1, KIFC2, TSEN54, MTA1, MXD3, CLASRP, TLE5, TYK2,
TRAF2, RCE1, GAK, RASSF1, SRPK3, COQ4, MIGA2, ADGRB2, TMEM184B, DTX3, FBXL6, PPP1R14B, DHX34, MMADHC, AOPEP, TMEM175, TIMM13, TGFBR3L, P3H3, PPP2R3B, MBD3, RUSC1, MCRIP1, CIMIP2C, RBCK1,
LRRC75B, TRABD, ZBTB46, ZDHHC8, EHD1, ANTKMT, PKD1, UFL1, FAM50A, PRSS50, CDK2AP2, YIF1B, DUS1L, P3H4, TNFRSF25, POFUT2, BECN1, VEGFB, GPSM1, LTBP3, CHTF18, FOXO6, LDLRAP1, RECQL4, HES6,
EME2, IFT43, ATG4B, NR2F6, CEP131, ZNF511, FASTKD2, BRF1, IRF3, KIFC3, PPP1R12C, EIF3A, ITPR2, SOX15, RNASE10, MAP2K2, AGER, PDIA2, U2AF2, SIRT6, NAA10, PLXNA1, DXO, FASTK, FAAP20,
HCN3, RHOT2, KCTD13, NPEPL1, KLHL17, PCBP4, HRAS, LIME1, RASL10A, PHPT1, BCAR1, ARHGAP39, ZGLP1, UCKL1, SEMA3B, MMUT, FAM234A, HMG20B, METTL26, ARVCF, BTBD6, PDLIM7, CTBP1, RHBDF1, TAF10,
CITED4, PRR14, MROH1, PLEC, TMEM145, THOP1, VPS9D1, LOXL1, TNK2, PDE4C, GHR, HAUS5, PABPC1, ADAMTS13, ATP5F1D, DPP7, SLC22A7, EPS8L2, CLPX, CAPN10, INTS11, DGAT1, FAAP100, BICRA, SLC2A4RG,
TMEM120B, CDC34, SHISA8, RALY, MCRIP2, C1orf35, ZBTB48, KCNJ14, ACHE, CLDN9, HSPA1A, NPDC1, HDAC6, ENO3, CXXC1, DMPK, MFSD12, RING1, PACS2, XRN2, MAOA, NENF, ACAP3
